Organism: Homo sapiens
Source: CellMarker 2.0
Tissue: Colorectum
Condition: Colorectum Cancer

Marker genes (1):
- FOXP3 (forkhead box P3): experiment (PMID 18985040)

Cell type: Regulatory T (Treg) cell, Colorectum, Colorectum Cancer
Cell Ontology: CL:0000815
Papers: High density of FOXP3-positive T cells infiltrating colorectal cancers with microsatellite instability. British journal of cancer 2008 (PMID 18985040)
